Organism: Homo sapiens
Source: miEAA, miRTarBase mature

microRNAs (6):
hsa-miR-1180-3p hsa-miR-320a-3p hsa-miR-4258 hsa-miR-6089 hsa-miR-6859-3p hsa-miR-7108-3p

microRNA set: TSPAN9
